inositol-3,4,5,6-tetrakisphosphate 1-kinase activity
Gallus gallus, Gene Ontology annotations

Catalysis of the reaction: 1D-myo-inositol 3,4,5,6-tetrakisphosphate + ATP = 1D-myo-inositol 1,3,4,5,6-pentakisphosphate + ADP + H+.

Identifier: GO:0047325
Synonyms: inositol 3,4,5,6-tetrakisphosphate 1-kinase activity
Parent terms: is a inositol tetrakisphosphate kinase activity
Aspect: molecular function
Evidence codes: IBA biological aspect of ancestor; IEA electronic annotation; ISS sequence or structural similarity

Genes annotated directly (1):
- ITPK1 (inositol-tetrakisphosphate 1-kinase): enables, IEA; IBA; ISS
